Organism: Pseudomonas aeruginosa PAO1
Source: Gene Ontology annotations
Aspect: molecular function
Evidence codes: IBA biological aspect of ancestor

Genes annotated directly (2):
- PA0397 (cation efflux system protein): enables, IBA
- PA1297 (metal transporter): enables, IBA

Further genes annotated to more specific terms (6):
PA5498, znuC, PA3963, PA2435, znuB, PA3690

GO term: zinc ion transmembrane transporter activity
Enables the transfer of zinc (Zn) ions from one side of a membrane to the other.
Identifier: GO:0005385
Parent terms: is a transition metal ion transmembrane transporter activity
Child terms with annotated genes: high-affinity zinc transmembrane transporter activity (2); ABC-type zinc transporter activity (1); P-type zinc transporter activity (2); zinc:proton antiporter activity (1)
